Organism: Homo sapiens
Source: CellMarker 2.0
Tissue: Thymus
Condition: normal

Marker genes (1):
- LY75 (lymphocyte antigen 75): experiment (PMID 35371075)

Cell type: Cortical cell, Thymus
Cell Ontology: CL:0002681
Papers: CD90 Marks a Mesenchymal Program in Human Thymic Epithelial Cells In Vitro and In Vivo. Frontiers in immunology 2022 (PMID 35371075)
